Organism: Rattus norvegicus
Source: Rat Genome Database disease ontology annotations
Evidence codes: ISO sequence orthology

Genes annotated directly (3):
- Alg10 (ALG10, alpha-1,2-glucosyltransferase): ISO from ClinVar PMID:25741868
- Alg9 (ALG9, alpha-1,2-mannosyltransferase): ISO from CTD; ISO from OMIM; ISO from ClinVar PMID:15148656
- Atp6v0a2 (ATPase H+ transporting V0 subunit a2): ISO from ClinVar PMID:16199547

Disease: congenital disorder of glycosylation Il
A congenital disorder of glycosylation I that is characterized by progressive microcephaly, hypotonia, developmental delay, drug-resistant infantile epilepsy, and hepatomegaly and has material basis in homozygous mutation in the ALG9 gene on chromosome 11q23.
Identifier: DOID:0080564
Synonyms: ALG9 CONGENITAL DISORDER OF GLYCOSYLATION; CDG1L; CDG Il; CDGIl; congenital disorder of glycosylation 1l; congenital disorder of glycosylation, type 1L
Parent terms: is a congenital disorder of glycosylation type I; is a autosomal recessive disease
